Organism: Rattus norvegicus
Source: Reactome, Enrichment Map gene sets
Note: members projected from human orthologs

Genes (75):
Ager, App, Btrc, Casp1, Casp8, Chuk, Ctsg, Cul1, Gsdmd, Hmgb1, Hmgb1l1, Hmgb1l2, Ikbkb, Ikbkg, Il18, Il18bp, Il18r1, Il18rap, Il1a, Il1b, Il1f10, Il1r1, Il1r2, Il1rap, Il1rapl1,
Il1rl1, Il1rl2, Il1rn, Il33, Il36a, Il36b, Il36g, Il36rn, Irak1, Irak2, Irak3, Irak4, LOC134483981, Lrrc14, Map2k6, Map3k3, Map3k7, Mapk8, Myd88, N4bp1, Nfkb2, Nfkbia, Nfkbib, Nkiras1, Nkiras2,
Nlrc5, Nlrx1, Peli1, Peli2, Peli3, Rbx1, Rela, Rps27a, S100b, Skp1, Sqstm1, Stat3, Tab1, Tab2, Tab3, Tbk1, Tollip, Traf2, Traf6, Ubb, Ubbl1, Ubc, Ube2v1l1, Usp14, Usp18

Pathway: Interleukin-1 family signaling
Identifier: R-RNO-446652.1
